apical junction complex
Xenopus tropicalis, Gene Ontology annotations

A functional unit located near the cell apex at the points of contact between epithelial cells, which in vertebrates is composed of the tight junction, the zonula adherens, and desmosomes and in some invertebrates, such as Drosophila, is composed of the subapical complex (SAC), the zonula adherens and the septate junction. Functions in the regulation of cell polarity, tissue integrity and intercellular adhesion and permeability.

Identifier: GO:0043296
Synonyms: apical cell junction complex; apical junction
Parent terms: is a cell-cell junction
Child terms with annotated genes: zonula adherens (3); bicellular tight junction (83)
Aspect: cellular component
Evidence codes: IBA biological aspect of ancestor

Genes annotated directly: is active in, IBA (11):
- ajm1 (apical junction component 1 homolog)
- ccdc85c (coiled-coil domain containing 85C)
- nectin1 (nectin cell adhesion molecule 1)
- nectin2 (nectin cell adhesion molecule 2)
- nectin3 (poliovirus receptor-related 3)
- pard3 (par-3 family cell polarity regulator)
- pard3b (par-3 family cell polarity regulator beta)
- shroom1 (shroom family member 1)
- shroom2 (shroom family member 2)
- shroom3 (shroom family member 3)
- shroom4 (shroom family member 4)

Further genes annotated to more specific terms (81):
- actn1 (actinin alpha 1)
- aga (aspartylglucosaminidase)
- amot (angiomotin)
- amotl1 (angiomotin like 1)
- amotl2 (angiomotin like 2)
- arhgap17 (Rho GTPase activating protein 17)
- arhgef2 (Rho/Rac guanine nucleotide exchange factor 2)
- cdh5 (cadherin 5)
- cgn (cingulin)
- cgnl1 (cingulin-like 1)
- cldn1 (claudin 1)
- cldn10 (claudin 10)
- cldn10l (claudin 10 like)
- cldn11 (claudin 11 (oligodendrocyte transmembrane protein))
- cldn12 (claudin 12)
- cldn14 (claudin 14)
- cldn15 (claudin 15, gene 1)
- cldn15.2 (claudin 15, gene 2)
- cldn16 (claudin 16)
- cldn17 (claudin 17 gene 1)
- cldn17.3 (claudin 17 gene 3)
- cldn18 (claudin 18)
- cldn19 (claudin 19)
- cldn2 (claudin 2)
- cldn22 (claudin 22)
- cldn23 (claudin 23)
- cldn24 (claudin 24)
- cldn3 (claudin 3)
- cldn34 (claudin 34)
- cldn4 (claudin 4)
- cldn5 (claudin 5 (transmembrane protein deleted in velocardiofacial syndrome))
- cldn6 (claudin 6, gene 1)
- cldn6.2 (claudin 6, gene 2)
- cldn7 (claudin 7)
- cldn8 (claudin 8, gene 1)
- cldn8.2 (claudin 8, gene 2)
- cldn8.3 (claudin 8, gene 3)
- cldn8.4 (claudin 8, gene 4)
- clmp (CXADR-like membrane protein)
- cxadr (CXADR, Ig-like cell adhesion molecule)
- f11r (F11 receptor)
- frmd4a (FERM domain containing 4A)
- frmd4b (FERM domain containing 4B)
- igsf5 (immunoglobulin superfamily member 5)
- jam2 (junctional adhesion molecule 2)
- jam3 (junctional adhesion molecule 3)
- lin7a (lin-7 homolog A)
- lin7b (lin-7 homolog B)
- lin7c (lin-7 homolog C)
- LOC100492957 (claudin-16)
- LOC100496232
- LOC101731682 (claudin-22)
- lsr (lipolysis stimulated lipoprotein receptor)
- magi1 (membrane associated guanylate kinase, WW and PDZ domain containing 1)
- magi3 (membrane associated guanylate kinase, WW and PDZ domain containing 3)
- marveld2 (MARVEL domain containing 2)
- mpdz (multiple PDZ domain protein)
- mpp7 (MAGUK p55 scaffold protein 7)
- nphp1 (nephronophthisis 1 (juvenile))
- ocel1 (occludin/ELL domain containing 1)
- ocel1.2 (occludin/ELL domain containing 1 gene 2)
- ocln (occludin)
- pals1 (protein associated with LIN7 1, MAGUK p55 family member)
- pard6b (par-6 family cell polarity regulator beta)
- pard6g (par-6 family cell polarity regulator gamma)
- patj (PATJ, crumbs cell polarity complex component)
- plekha7 (pleckstrin homology domain containing A7)
- pof1b (POF1B, actin binding protein)
- popdc1 (popeye domain cAMP effector 1)
- tbcd (tubulin folding cofactor D)
- tgfbr1 (transforming growth factor beta receptor I)
- tjp1 (tight junction protein 1)
- tjp2 (tight junction protein 2)
- tjp3 (tight junction protein 3)
- traf4 (TNF receptor associated factor 4)
- vapa (VAMP associated protein A)
- vasp (vasodilator stimulated phosphoprotein)
- vcl (vinculin)
- vsig8 (V-set and immunoglobulin domain containing 8)
- wwtr1 (WW domain containing transcription regulator 1)
- yap1 (Yes associated protein 1)
